Organism: Homo sapiens
Source: Harmonizome dataset Rummagene Transcription Factor Associations 2026
Set type: transcription factor
Association: gene-transcription factor associations from automated text-mining of biomedical literature
Measurement: association by text-mining

Genes (37):
ABCF1, ATAT1, C6orf136, DDR1, DHX16, FLOT1, GABBR1, GNL1, HLA-A, HLA-E, HLA-F, IER3, MDC1, MRPS18B, NKAPL, NRM, PGBD1, POLR1H, PPP1R10, PPP1R11, PPP1R18, PRR3, PSORS1C1, RPP21, SCAND3,
TRIM26, TRIM27, TRIM39, TUBB, VARS2, ZKSCAN3, ZKSCAN4, ZKSCAN8, ZSCAN12, ZSCAN26, ZSCAN31, ZSCAN9

Gene set: PMC11216188-peerj-12-17616-s013.pdf-110-ZSCAN16_ZSCAN16
Study: PMC11216188
